# Neutrophil, Skin

Organism: Homo sapiens
Source: CellMarker 2.0
Tissue: Skin
Condition: normal

Marker genes (3):
- CMTM2 (CKLF like MARVEL transmembrane domain containing 2): experiment (PMID 31754025)
- FCGR3B (Fc gamma receptor IIIb): reported as CD16b; experiment (PMID 31754025)
- MME (membrane metalloendopeptidase): reported as CD10; review (PMID 31945345)

Cell Ontology: CL:0000775
Papers: Transcriptomic, epigenetic, and functional analyses implicate neutrophil diversity in the pathogenesis of systemic lupus erythematosus. Proceedings of the National Academy of Sciences of the United States of America 2019 (PMID 31754025) | Differences in Staining for Neutrophil Elastase and its Controlling Inhibitor SLPI Reveal Heterogeneity among Neutrophils in Psoriasis. The Journal of investigative dermatology 2020 (PMID 31945345)
